Square face
Homo sapiens, DisGeNET, all sources

UMLS: C1832127
Class: Finding

Score 0.1 to 0.3 (8):
LIFR SEMA3E ZEB2 KDM5B PUF60 IFT57 CHD7 ADAMTSL1
